phosphorylation-dependent protein binding
Schizosaccharomyces pombe, Gene Ontology annotations

Binding to a protein upon phosphorylation of the target protein.

Identifier: GO:0140031
Parent terms: is a modification-dependent protein binding
Aspect: molecular function
Evidence codes: IDA direct assay

Genes annotated directly (1):
- nbs1 (Mre11 complex BRCT domain subunit Nbs1): enables, IDA PMID:19804755; IDA PMID:19804756
